microRNA set: FAM71F2
Species: Homo sapiens
Database: miEAA, miRTarBase mature

microRNAs (142):
hsa-miR-122-5p, hsa-miR-1245a, hsa-miR-1261, hsa-miR-1272, hsa-miR-1273h-5p, hsa-miR-1289, hsa-miR-129-5p, hsa-miR-1295b-5p, hsa-miR-1304-3p, hsa-miR-1306-5p, hsa-miR-1307-3p, hsa-miR-1322, hsa-miR-142-5p, hsa-miR-143-3p, hsa-miR-149-3p, hsa-miR-149-5p, hsa-miR-151a-5p, hsa-miR-151b, hsa-miR-1912-3p, hsa-miR-204-3p, hsa-miR-2117, hsa-miR-214-5p, hsa-miR-215-3p, hsa-miR-2355-5p, hsa-miR-29a-3p,
hsa-miR-29b-3p, hsa-miR-29c-3p, hsa-miR-3064-5p, hsa-miR-30b-3p, hsa-miR-30c-1-3p, hsa-miR-30c-2-3p, hsa-miR-3120-5p, hsa-miR-3122, hsa-miR-3130-5p, hsa-miR-3156-3p, hsa-miR-3163, hsa-miR-3165, hsa-miR-3192-5p, hsa-miR-3198, hsa-miR-323b-3p, hsa-miR-335-5p, hsa-miR-340-3p, hsa-miR-363-5p, hsa-miR-3682-3p, hsa-miR-3689a-3p, hsa-miR-3689b-3p, hsa-miR-3689c, hsa-miR-3689d, hsa-miR-376b-5p, hsa-miR-376c-5p,
hsa-miR-377-5p, hsa-miR-383-3p, hsa-miR-3913-5p, hsa-miR-4273, hsa-miR-4282, hsa-miR-4294, hsa-miR-4301, hsa-miR-4309, hsa-miR-431-5p, hsa-miR-4314, hsa-miR-4482-5p, hsa-miR-450a-1-3p, hsa-miR-4534, hsa-miR-4638-5p, hsa-miR-4646-5p, hsa-miR-4677-5p, hsa-miR-4695-3p, hsa-miR-4708-5p, hsa-miR-4728-5p, hsa-miR-4765, hsa-miR-4768-5p, hsa-miR-4770, hsa-miR-4772-3p, hsa-miR-4779, hsa-miR-4794,
hsa-miR-5001-3p, hsa-miR-500a-5p, hsa-miR-504-3p, hsa-miR-515-5p, hsa-miR-519d-5p, hsa-miR-519e-5p, hsa-miR-532-3p, hsa-miR-5590-3p, hsa-miR-5591-3p, hsa-miR-5682, hsa-miR-5692a, hsa-miR-5695, hsa-miR-6086, hsa-miR-6088, hsa-miR-6089, hsa-miR-6134, hsa-miR-619-5p, hsa-miR-6499-3p, hsa-miR-6504-5p, hsa-miR-6506-5p, hsa-miR-6507-3p, hsa-miR-6513-5p, hsa-miR-6514-3p, hsa-miR-6514-5p, hsa-miR-6516-5p,
hsa-miR-652-5p, hsa-miR-664a-5p, hsa-miR-6732-3p, hsa-miR-6739-3p, hsa-miR-6741-3p, hsa-miR-6745, hsa-miR-6773-3p, hsa-miR-6778-3p, hsa-miR-6779-5p, hsa-miR-6780a-5p, hsa-miR-6785-5p, hsa-miR-6788-5p, hsa-miR-6791-3p, hsa-miR-6799-5p, hsa-miR-6804-5p, hsa-miR-6807-5p, hsa-miR-6811-3p, hsa-miR-6822-3p, hsa-miR-6827-3p, hsa-miR-6829-3p, hsa-miR-6833-3p, hsa-miR-6836-3p, hsa-miR-6840-3p, hsa-miR-6845-3p, hsa-miR-6851-5p,
hsa-miR-6871-3p, hsa-miR-6873-3p, hsa-miR-6879-3p, hsa-miR-6880-5p, hsa-miR-6883-5p, hsa-miR-6888-3p, hsa-miR-6890-3p, hsa-miR-7106-5p, hsa-miR-7156-5p, hsa-miR-760, hsa-miR-7847-3p, hsa-miR-7977, hsa-miR-8055, hsa-miR-8057, hsa-miR-8079, hsa-miR-8082, hsa-miR-887-5p
